XIST (Homo sapiens): relations recorded in curated interaction databases

XIST interacts with AGO2 (BioGRID) [PMID 31646569, 33748113]; BARD1 (BioGRID) [PMID 12419249]; BRCA1 (BioGRID) [PMID 12419249, 15065664]; CHD4 (BioGRID) [PMID 29907651]; EIF4G2 (BioGRID) [PMID 35960313]; H3C13 (BioGRID) [PMID 12419249]; H3C14 (BioGRID) [PMID 12419249]; H3C15 (BioGRID) [PMID 12419249]; MAGOH (BioGRID) [PMID 17333237]; NXF1 (BioGRID) [PMID 17333237]; RIGI (BioGRID) [PMID 32513696].